# PMC9669064-Table 3.xlsx-GSE61144 down-Gene Symbol

Organism: Homo sapiens
Source: Enrichr library Rummagene signatures
Set type: gene sets mined from supplementary tables of open-access papers
Resource: https://rummagene.com/

Labelled down (145):
ADA ADGRG1 ADGRG5 AHNAK ARHGEF3 ATP5MC2 BCL11B BOLA2 BOLA2B CCL4 CCL4L1 CCL4L2 CCL5 CD160 CD2 CD247 CD3G CD6 CD7 CD74 CD81 CD8A CD96 CDC25B COX7C
CRIP1 CSF1R CTSW CUTA CX3CR1 DDB1 DNMT1 DOCK10 EEF1B2 EOMES ESYT1 ETS1 EVL EZR FASN FCER1A FCMR FCRL3 FCRL5 GIMAP5 GIMAP7 GPR183 GSTP1 GZMA GZMB
GZMH GZMK GZMM HCST HINT1 HLA-DMA HLA-DMB HLA-DQA1 HLA-DQA2 HLA-DRA HLA-DRB1 HLA-DRB3 HLA-DRB4 HLA-DRB5 HSPE1 ICAM2 IL2RB IL7R IMP3 ITGA2B ITGB1 ITGB7 ITK KLF12 KLRB1
KLRC4-KLRK1 KLRD1 KLRG1 KLRK1 LAG3 LFNG LGALS2 LIPA MAP4K1 MS4A7 NCR3 NDUFB2 NDUFS8 NKG7 NME1-NME2 NME2 NME2P1 NPM1 NSA2 OCIAD2 PAXX PCED1B PIEZO1 PLAC8 PLEKHF1
PPP2R2B PRDX1 PRF1 PRICKLE4 PRKCH PSME2 PTPN4 PTPRCAP RALGDS RFTN1 RGCC RPL13 RPL13A RPL18 RPL36 RPL4 RPLP0 RPLP0P6 RPS4X RRAS RUNX3 SAMD3 SBK1 SH2D1A SKAP1
SND1 SNRPD2 SNU13 SOD1 SPOCK2 SSR4 ST6GAL1 STARD7 STAT4 STMN3 TGFBR3 TLE5 TMED3 TNFRSF25 UCP2 URI1 VAMP8 ZAP70 ZNF428 ZNF683

Study: PMC9669064, GSE61144
